Organism: Homo sapiens
Source: SynGO

Annotated genes (113):
- ARF1 (ARF GTPase 1): PMID 23889934 (intacttissue, cultneuron, nonneuron, wb, generic, ip, overexpression, antibody)
- HNRNPA3 (heterogeneous nuclear ribonucleoprotein A3): PMID 15169875 (intacttissue, msms, generic, none); PMID 15169875 (intacttissue, cultneuron, confocal, msms, generic, overexpression)
- CTNND2 (catenin delta 2): PMID 12453475 (intacttissue, wb, generic, ip, antibody); PMID 17687028 (intacttissue, cultneuron, confocal, wb, generic, ip, antibody)
- PAK6 (p21 (RAC1) activated kinase 6): PMID 25211037 (intacttissue, msms, generic, none)
- USP8 (ubiquitin specific peptidase 8): PMID 25505317 (intacttissue, cultneuron, confocal, wb, generic, antibody)
- RPL38 (ribosomal protein L38): PMID 21170055 (intacttissue, msms, generic, none)
- PHB1 (prohibitin 1): PMID 17623647 (intacttissue, msms, generic, none)
- PPP1R9A (protein phosphatase 1 regulatory subunit 9A): PMID 15217898 (intacttissue, em, antibody)
- PCBP2 (poly(rC) binding protein 2): PMID 16507876 (intacttissue, msms, generic, none)
- DYNLL2 (dynein light chain LC8-type 2): PMID 10844022 (intacttissue, cultneuron, em, generic, wb, generic, ip, y2h, antibody)
- DTNBP1 (dystrobrevin binding protein 1): PMID 16980328 (intacttissue, em, generic, antibody)
- MPDZ (multiple PDZ domain crumbs cell polarity complex component): PMID 15312654 (intacttissue, cultneuron, confocal, wb, generic, ip, antibody)
- DAPK1 (death associated protein kinase 1): PMID 20141836 (intacttissue, cultneuron, generic, ip, antibody)
- HNRNPM (heterogeneous nuclear ribonucleoprotein M): PMID 22238095 (cultneuron, wffluo, wb, msms, generic, antibody)
- RHEB (Ras homolog, mTORC1 binding): PMID 27898073 (intacttissue, msms, generic, none)
- RAPGEF4 (Rap guanine nucleotide exchange factor 4): PMID 19734897 (intacttissue, cultneuron, confocal, ip, antibody)
- MYO6 (myosin VI): PMID 15657400 (intacttissue, cultneuron, wffluo, generic, ip, knockout, antibody)
- KPNA1 (karyopherin subunit alpha 1): PMID 15603742 (intacttissue, cultneuron, confocal, wb, generic, antibody)
- SHANK1 (SH3 and multiple ankyrin repeat domains 1): PMID 18272690 (cultneuron, confocal, generic, antibody)
- HOMER2 (homer scaffold protein 2): PMID 24530450 (intacttissue, em, antibody)
- HOMER3 (homer scaffold protein 3): PMID 24530450 (intacttissue, em, antibody)
- RPLP0 (ribosomal protein lateral stalk subunit P0): PMID 21170055 (intacttissue, msms, generic, none); PMID 21170055 (intacttissue, msms, generic, none)
- ANKS1B (ankyrin repeat and sterile alpha motif domain containing 1B): PMID 20575057 (intacttissue, em, wb, generic, antibody)
- EPS8 (EGFR pathway substrate 8, signaling adaptor): PMID 17223277 (intacttissue, em, antibody); PMID 17223277 (intacttissue, em, antibody)
- CAMK2B (calcium/calmodulin dependent protein kinase II beta): PMID 20878786 (intacttissue, em, generic, antibody)
- SHANK3 (SH3 and multiple ankyrin repeat domains 3): PMID 23719161 (cultneuron, hires, overexpression)
- RPL10A (ribosomal protein L10a): PMID 16507876 (intacttissue, msms, generic, none)
- PPP1R9B (protein phosphatase 1 regulatory subunit 9B): PMID 14694533 (intacttissue, em, antibody)
- CAMK1 (calcium/calmodulin dependent protein kinase I): PMID 18184567 (cultneuron, confocal, wb, generic, antibody)
- RPL18A (ribosomal protein L18a): PMID 25211037 (intacttissue, msms, generic, none); PMID 16507876 (intacttissue, msms, generic, none)
- PRKCZ (protein kinase C zeta): PMID 24298142 (intacttissue, em, antibody)
- PHB2 (prohibitin 2): PMID 17623647 (intacttissue, msms, generic, none)
- RPS25 (ribosomal protein S25): PMID 21170055 (intacttissue, msms, generic, none)
- FRMPD4 (FERM and PDZ domain containing 4): PMID 19118189 (intacttissue, cultneuron, nonneuron, patchclamp, generic, ip, y2h, overexpression, antibody)
- VHL (von Hippel-Lindau tumor suppressor): PMID 26972007 (intacttissue, wb, generic, antibody)
- RPS27 (ribosomal protein S27): PMID 21170055 (intacttissue, msms, generic, none)
- CRTC1 (CREB regulated transcription coactivator 1): PMID 22770221 (intacttissue, cultneuron, nonneuron, confocal, wb, generic, generic, antibody)
- GRK3 (G protein-coupled receptor kinase 3): PMID 1403099 (intacttissue, em, antibody)
- PAK3 (p21 (RAC1) activated kinase 3): PMID 15182717 (intacttissue, wffluo, wb, generic, antibody)
- SHANK2 (SH3 and multiple ankyrin repeat domains 2): PMID 10414979 (intacttissue, em, confocal, antibody)
- HNRNPH1 (heterogeneous nuclear ribonucleoprotein H1): PMID 14532281 (intacttissue, msms, generic, none)
- HOMER1 (homer scaffold protein 1): PMID 10433269 (intacttissue, em, antibody)
- SLC6A9 (solute carrier family 6 member 9): PMID 15749988 (intacttissue, em, antibody)
- DGKZ (diacylglycerol kinase zeta): PMID 19229292 (intacttissue, cultneuron, em, confocal, wb, generic, ip, antibody)
- DVL1 (dishevelled segment polarity protein 1): PMID 21670302 (intacttissue, cultneuron, confocal, wb, generic, antibody)
- PAK2 (p21 (RAC1) activated kinase 2): PMID 15182717 (intacttissue, wffluo, wb, generic, antibody)
- RPL30 (ribosomal protein L30): PMID 25211037 (intacttissue, msms, generic, none); PMID 21170055 (intacttissue, msms, generic, none)
- PIP5K1C (phosphatidylinositol-4-phosphate 5-kinase type 1 gamma): PMID 22243752 (intacttissue, cultneuron, confocal, wb, generic, overexpression, antibody)
- RPS13 (ribosomal protein S13): PMID 21170055 (intacttissue, msms, generic, none)
- CHMP4BP1 (charged multivesicular body protein 4B pseudogene 1): PMID 25698751 (intacttissue, wb, generic, antibody)
- EIF4G2 (eukaryotic translation initiation factor 4 gamma 2): PMID 25211037 (intacttissue, msms, generic, none); PMID 25211037 (intacttissue, msms, generic, none)
- PLEKHA5 (pleckstrin homology domain containing A5): PMID 28935861 (intacttissue, cultneuron, hires, msms, generic, antibody)
- PCBP1 (poly(rC) binding protein 1): PMID 14532281 (intacttissue, msms, generic, none)
- CAMK2A (calcium/calmodulin dependent protein kinase II alpha): PMID 20878786 (intacttissue, em, generic, antibody)
- DNAJB1 (DnaJ heat shock protein family (Hsp40) member B1): PMID 9878698 (intacttissue, em, wb, generic, antibody)
- CPEB1 (cytoplasmic polyadenylation element binding protein 1): PMID 9856468 (intacttissue, cultneuron, confocal, wb, generic, antibody)
- GSK3B (glycogen synthase kinase 3 beta): PMID 20111716 (intacttissue, em, antibody)
- ARHGAP44 (Rho GTPase activating protein 44): PMID 23739967 (intacttissue, em, generic, antibody)
- PAK1 (p21 (RAC1) activated kinase 1): PMID 15182717 (intacttissue, cultneuron, wffluo, wb, generic, antibody)
- ABI1 (abl interactor 1): PMID 17304222 (intacttissue, cultneuron, em, wffluo, wb, generic, antibody); PMID 17304222 (intacttissue, cultneuron, nonneuron, em, confocal, wb, generic, generic, antibody)
- STAT3 (signal transducer and activator of transcription 3): PMID 10891587 (intacttissue, em, wb, generic, antibody)
- DROSHA (drosha ribonuclease III): PMID 22897173 (intacttissue, cultneuron, confocal, wb, generic, ip, antibody)
- CAPZB (capping actin protein of muscle Z-line subunit beta): PMID 20545768 (intacttissue, em, confocal, antibody)
- HSPA8 (heat shock protein family A (Hsp70) member 8): PMID 9878698 (intacttissue, em, antibody); PMID 11230095 (intacttissue, cultneuron, em, confocal, wb, generic, antibody)
- TAMALIN (trafficking regulator and scaffold protein tamalin): PMID 11850456 (intacttissue, nonneuron, wb, generic, ip, overexpression, antibody)
- RPS6KC1 (ribosomal protein S6 kinase C1): PMID 25211037 (intacttissue, msms, generic, none)
- EIF3A (eukaryotic translation initiation factor 3 subunit A): PMID 25211037 (intacttissue, msms, generic, none); PMID 25211037 (intacttissue, msms, generic, none)
- RPS18 (ribosomal protein S18): PMID 21170055 (intacttissue, msms, generic, none)
- HNRNPA2B1 (heterogeneous nuclear ribonucleoprotein A2/B1): PMID 22238095 (cultneuron, wffluo, wb, msms, generic, antibody)
- EGLN1 (egl-9 family hypoxia inducible factor 1): PMID 26972007 (intacttissue, cultneuron, confocal, wb, generic, antibody)
- CHMP2B (charged multivesicular body protein 2B): PMID 25698751 (intacttissue, cultneuron, em, confocal, wb, msms, generic, ip, overexpression, antibody)
- GRK2 (G protein-coupled receptor kinase 2): PMID 1403099 (intacttissue, em, antibody)
- RPL23 (ribosomal protein L23): PMID 16507876 (intacttissue, msms, generic, none)
- TACC3 (transforming acidic coiled-coil containing protein 3): PMID 11980711 (intacttissue, cultneuron, confocal, wb, generic, antibody)
- ABL1 (ABL proto-oncogene 1, non-receptor tyrosine kinase): PMID 20220006 (intacttissue, cultneuron, confocal, ip, overexpression, antagonist, antibody)
- RPS14 (ribosomal protein S14): PMID 21170055 (intacttissue, msms, generic, none)
- EIF3E (eukaryotic translation initiation factor 3 subunit E): PMID 25211037 (intacttissue, msms, generic, none)
- ADGRA1 (adhesion G protein-coupled receptor A1): PMID 28935861 (intacttissue, cultneuron, hires, msms, generic, antibody)
- RPL14 (ribosomal protein L14): PMID 21170055 (intacttissue, msms, generic, none)
- HNRNPD (heterogeneous nuclear ribonucleoprotein D): PMID 22238095 (cultneuron, wffluo, wb, msms, generic, antibody)
- KPNA2 (karyopherin subunit alpha 2): PMID 15603742 (intacttissue, cultneuron, confocal, wb, generic, antibody)
- DGCR8 (DGCR8 microprocessor complex subunit): PMID 22897173 (intacttissue, wb, generic, ip, antibody)
- KALRN (kalirin RhoGEF kinase): PMID 18031682 (intacttissue, cultneuron, confocal, patchclamp, ip, overexpression, antibody)
- MAPK1 (mitogen-activated protein kinase 1): PMID 7478291 (intacttissue, wb, generic, antibody)
- MAP2K1 (mitogen-activated protein kinase kinase 1): PMID 7478291 (intacttissue, wb, generic, antibody)
- TSC1 (TSC complex subunit 1): PMID 25211037 (intacttissue, msms, generic, none)
- SNAP47 (synaptosome associated protein 47): PMID 28751858 (intacttissue, em, confocal, antibody)
- GRIP1 (glutamate receptor interacting protein 1): PMID 10436050 (intacttissue, em, wb, generic, antibody)
- TSC2 (TSC complex subunit 2): PMID 27898073 (intacttissue, msms, generic, none)
- PURA (purine rich element binding protein A): PMID 14532281 (intacttissue, msms, generic, none)
- DRP2 (dystrophin related protein 2): PMID 11083927 (intacttissue, confocal, wb, generic, antibody)
- DBN1 (drebrin 1): PMID 17559090 (intacttissue, em, antibody)
- AGAP3 (ArfGAP with GTPase domain, ankyrin repeat and PH domain 3): PMID 23904596 (intacttissue, cultneuron, confocal, wb, generic, antibody)
- LZTS3 (leucine zipper tumor suppressor family member 3): PMID 16522626 (intacttissue, cultneuron, em, confocal, wb, generic, ip, y2h, antibody)
- RPL7 (ribosomal protein L7): PMID 21170055 (intacttissue, msms, generic, none)
- EEF2K (eukaryotic elongation factor 2 kinase): PMID 12711090 (intacttissue, wb, generic, antibody)
- RGS14 (regulator of G protein signaling 14): PMID 20837545 (intacttissue, em, antibody)
- RPL5 (ribosomal protein L5): PMID 15020595 (intacttissue, msms, generic, none)
- DISC1 (DISC1 scaffold protein): PMID 16736468 (intacttissue, em, antibody)
- RPS3 (ribosomal protein S3): PMID 21170055 (intacttissue, msms, generic, none)
- RPL8 (ribosomal protein L8): PMID 21170055 (intacttissue, msms, generic, none)
- RBMX (RNA binding motif protein X-linked): PMID 22238095 (cultneuron, wffluo, wb, msms, generic, antibody)
- PLCB4 (phospholipase C beta 4): PMID 15579147 (intacttissue, em, wb, generic, antibody)
- DLG5 (discs large MAGUK scaffold protein 5): PMID 25232112 (intacttissue, wb, generic, antibody)
- RPL12 (ribosomal protein L12): PMID 21170055 (intacttissue, msms, generic, none)
- RPL4 (ribosomal protein L4): PMID 16507876 (intacttissue, msms, generic, none)
- NUMB (NUMB endocytic adaptor protein): PMID 16394100 (intacttissue, cultneuron, cellfree, confocal, ip, overexpression, antibody)
- MAGI2 (membrane associated guanylate kinase, WW and PDZ domain containing 2): PMID 9694864 (intacttissue, cultneuron, confocal, generic, generic, antibody)
- RPS19 (ribosomal protein S19): PMID 21170055 (intacttissue, msms, generic, none)
- RPL6 (ribosomal protein L6): PMID 15169875 (intacttissue, msms, generic, none)
- HNRNPH2 (heterogeneous nuclear ribonucleoprotein H2): PMID 14532281 (intacttissue, msms, generic, none)
- GRIP2 (glutamate receptor interacting protein 2): PMID 10436050 (intacttissue, wb, generic, antibody)
- AURKA (aurora kinase A): PMID 11980711 (intacttissue, cultneuron, confocal, wb, generic, antibody)

Synaptic term: postsynaptic density
GO term: GO:0014069
